# Sengers syndrome

Organism: Drosophila melanogaster
Source: Alliance of Genome Resources disease annotations
Evidence codes: IEA electronic annotation

A mitochondrial DNA depletion syndrome that is characterized by congenital cataracts, hypertrophic cardiomyopathy, skeletal myopathy, exercise intolerance, and lactic acidosis, but normal mental development, and has material basis in autosomal recessive inheritance of homozygous or compound heterozygous mutation in the acylglycerol kinase gene on chromosome 7q34.

Associated genes (4):
- Ant2 (Adenine nucleotide translocase 2): implicated via orthology, IEA based on PET9 (Sce)
- CG14270 (uncharacterized protein): implicated, CEA (P{GD8280}unspecified) PMID:40022150; CEA (P{KK100018}unspecified) PMID:40022150
- Mulk (Multi-substrate lipid kinase): implicated via orthology, IEA based on AGK (Hsa)
- sesB (stress-sensitive B): implicated via orthology, IEA based on PET9 (Sce)

Identifier: DOID:0080132
Synonyms: cataract and cardiomyopathy; mitochondrial DNA depletion syndrome 10; mitochondrial DNA depletion syndrome 10 (cardiomyopathic type); MTDPS10
Parent terms: is a cardiomyopathy; is a autosomal recessive disease; is a mitochondrial DNA depletion syndrome; is a cataract
